# Nucleotide binding oligomerization domain NOD pathway

Organism: Homo sapiens
Source: Harmonizome dataset WikiPathways Pathways 2024
Set type: pathway
Association: protein-pathway associations from curated pathways
Measurement: association by literature curation

Genes (41):
NLRP7 ERBIN COPS6 CARD8 CARD6 CASP1 SUGT1 XIAP IL1B HSP90AA1 IKBKG CARD9 PYCARD RAC1 MEFV NLRP4 ACAP1 PRDM1 NLRC4 AAMP IKBKB NOD1 IL18 AIM2 CASP5
NLRP10 RIPK2 CHUK RELA NLRP3 NDUFA13 CASP7 NLRP1 NFKBIA CASP8 CASP9 NLRP12 NAIP NOD2 DUOX2 NLRP2

Link: https://www.wikipathways.org/pathways/WP1433.html
